plasma lipoprotein particle clearance
Danio rerio, Gene Ontology annotations

The process in which a lipoprotein particle is removed from the blood via receptor-mediated endocytosis and its constituent parts degraded.

Identifier: GO:0034381
Synonyms: lipoprotein particle clearance
Parent terms: is a multicellular organismal process; part of regulation of plasma lipoprotein particle levels
Child terms with annotated genes: low-density lipoprotein particle clearance (1); high-density lipoprotein particle clearance (1); very-low-density lipoprotein particle clearance (2); triglyceride-rich lipoprotein particle clearance (2); oxidised low-density lipoprotein particle clearance (1)
Aspect: biological process
Evidence codes: IBA biological aspect of ancestor

Genes annotated directly (1):
- scarb1 (scavenger receptor class B, member 1): involved in, IBA

Further genes annotated to more specific terms (4):
- apoeb (apolipoprotein Eb)
- apoc2 (apolipoprotein C2)
- stab2 (stabilin 2)
- apoc1 (apolipoprotein C1)
